Organism: Arabidopsis thaliana
Source: Gene Ontology annotations
Aspect: biological process
Evidence codes: IMP mutant phenotype

Genes annotated directly (1):
- AT1G79600 (Protein kinase superfamily protein): acts upstream of or within, IMP PMID:23632854

Further genes annotated to more specific terms (4):
AT3G01310, AT5G15070, LIL3:1, LIL3:2

GO term: regulation of vitamin E biosynthetic process
Any process that modulates the frequency, rate or extent of vitamin E biosynthetic process.
Identifier: GO:1904965
Synonyms: regulation of tocopherol biosynthesis; regulation of tocopherol biosynthetic process; regulation of vitamin E anabolism; regulation of vitamin E biosynthesis; regulation of vitamin E formation; regulation of vitamin E synthesis
Parent terms: is a regulation of biosynthetic process; is a regulation of vitamin metabolic process
Regulates: regulates vitamin E biosynthetic process
Child terms with annotated genes: positive regulation of vitamin E biosynthetic process (4)
